Organism: Candida albicans SC5314
Source: Gene Ontology annotations
Aspect: molecular function
Evidence codes: IBA biological aspect of ancestor

Genes annotated directly (1):
- CAALFM_CR08170CA (leucine carboxy methyltransferase): enables, IBA

GO term: protein C-terminal leucine carboxyl O-methyltransferase activity
Catalysis of the reaction: S-adenosyl-L-methionine + [protein]-L-leucine = S-adenosyl-L-homocysteine + [protein]-L-leucine methyl ester. This modification occurs only at the oxygen atoms of the free alpha carboxyl group of a leucine residue at the C-terminus of the protein.
Identifier: GO:0018423
Synonyms: protein-leucine O-methyltransferase activity
Parent terms: is a protein C-terminal carboxyl O-methyltransferase activity; is a S-adenosylmethionine-dependent methyltransferase activity
